Organism: Canis lupus familiaris
Source: Gene Ontology annotations
Aspect: biological process
Evidence codes: IBA biological aspect of ancestor; IEA electronic annotation

Genes annotated directly (3):
- KCNH6 (potassium voltage-gated channel subfamily H member 6): involved in, IBA; IEA
- KCNH2 (potassium voltage-gated channel subfamily H member 2): involved in, IBA; IEA
- KCNQ1 (potassium voltage-gated channel subfamily Q member 1): involved in, IEA

Further genes annotated to more specific terms (9):
KCNE5, SCN2B, KCNE2, DLG1, KCNE3, A0A8I3P4I4, A0A8I3PYI8, KCNJ8, KCNA5

GO term: membrane repolarization during cardiac muscle cell action potential
The process in which ions are transported across a membrane such that the cardiac muscle cell plasma membrane potential changes in the direction from the positive membrane potential at the peak of the action potential towards the negative resting potential.
Identifier: GO:0086013
Parent terms: is a membrane repolarization during action potential; is a cardiac muscle cell membrane repolarization; part of cardiac muscle cell action potential
Child terms with annotated genes: membrane repolarization during bundle of His cell action potential (1); membrane repolarization during SA node cell action potential (1); membrane repolarization during atrial cardiac muscle cell action potential (2); membrane repolarization during ventricular cardiac muscle cell action potential (10)
